GO term: magnesium ion binding
Species: Drosophila melanogaster
Database: Gene Ontology annotations
Description: Binding to a magnesium (Mg) ion.
Identifier: GO:0000287
Synonyms: magnesium binding; Mg binding
Parent terms: is a metal ion binding
Aspect: molecular function
Evidence codes: IBA biological aspect of ancestor; IDA direct assay; IEA electronic annotation; ISS sequence or structural similarity

Genes annotated directly (13):
- aay (astray): enables, ISS; IBA
- Cib2 (Calcium and integrin binding family member 2): enables, IBA
- Fen1 (Flap endonuclease 1): enables, IBA; IEA
- awd (abnormal wing discs): enables, IDA PMID:7669763
- Nmdmc (NAD-dependent methylenetetrahydrofolate dehydrogenase): enables, ISS PMID:8485162
- RpLP0 (Ribosomal protein LP0): enables, IDA PMID:8932386
- alpha-PheRS (Phenylalanyl-tRNA synthetase, alpha-subunit): enables, ISS
- Rab3 (Rab3): enables, IDA PMID:25615965
- beta-PheRS (Phenylalanyl-tRNA synthetase, beta-subunit): enables, IEA; ISS
- Rab2 (Rab2): enables, IDA PMID:25615965
- Miro (Mitochondrial Rho): enables, IDA PMID:24071720
- Fign (Fidgetin): enables, ISS
- dUTPase (Deoxyuridine triphosphatase): enables, IEA; IBA

Genes annotated directly: enables, IEA (59):
Gss2, CG11249, CG32099, Pgm2a, ScsbetaA, Idh, CG7362, CG9981, CG10628, Nil, CG6195, CG7069, Prps, Pgm1, Gyc32E, Hacl, Idh3a, nst, rnh1, Enoph, ATP8B, CG31183, Eno, Gss1, Non1,
dop, CG33298, CG2246, CG43373, Ac3, cN-IIIB, CG10738, Adss, CG13390, CG5116, rut, CG42637, CG1354, Ac76E, CG2964, CG33958, Ac78C, CG32026, THG, CG4301, CG12229, CG31729, S6kII, alph, Wee1,
CG6650, ATP8A, ScsbetaG, Ac13E, PyK, Nurf-38, Tssk, CG3216, CG34357
